heterotaxy, visceral, 7, autosomal
Homo sapiens, GenCC gene-disease validity submissions

Identifier: MONDO:0014762

Genes (1):
- MMP21 (matrix metallopeptidase 21): strong (autosomal recessive, Labcorp Genetics (formerly Invitae)) PMID:25937001 PMID:26437028; definitive (autosomal recessive, G2P) PMID:26429889 PMID:26437028; strong (autosomal recessive, PanelApp Australia) PMID:26429889 PMID:26437028
